Organism: Candida albicans SC5314
Source: Gene Ontology annotations
Aspect: biological process
Evidence codes: IBA biological aspect of ancestor; IGI genetic interaction

Genes annotated directly (1):
- SEC4 (Rab family GTPase): acts upstream of or within, IGI with SGD:S000001889 PMID:9639314

Genes annotated directly: involved in, IBA (12):
- SEC9 (Sec9p)
- SSO2 (syntaxin)
- CAALFM_C701740CA (uncharacterized protein)
- VAM3 (SNAP receptor)
- CAALFM_C600240CA (uncharacterized protein)
- SYN8 (syntaxin)
- CAALFM_C113690CA (SNAP receptor)
- CAALFM_C100660CA (t-SNARE syntaxin)
- CAALFM_C102510WA (uncharacterized protein)
- PEP12 (SNAP receptor)
- TLG2 (Tlg2p)
- CAALFM_C504150CA (uncharacterized protein)

Further genes annotated to more specific terms (8):
CAALFM_CR04410WA, SEC22, TIP1, USO1, VPS3, VPS41, VPS8, VTI1

GO term: vesicle fusion
Fusion of the membrane of a transport vesicle with its target membrane.
Identifier: GO:0006906
Parent terms: is a vesicle organization; is a organelle membrane fusion; part of vesicle-mediated transport
Child terms with annotated genes: endosomal vesicle fusion (3); SNARE complex assembly (1); vesicle fusion with Golgi apparatus (4)
